Gene list: PMC2801177__F3
Species: Homo sapiens
Database: Harmonizome dataset PFOCR Pathway Figure Associations 2024
Description: Subnetworks of select putative DEP-regulated gene transcripts show an enrichment of inflammatory response (Pathway Figure Optical Character Recognition, )
Study: PMC2801177
Link: https://pfocr.wikipathways.org/figures/PMC2801177__F3.html
Set type: pathway
Association: protein-pathway associations extracted from figures in published literature
Measurement: association by literature curation

Genes (43):
ADCY6, AMPH, APPL1, ARHGAP5, ATP8A2, CAMK2N1, CCL25, CD40LG, CFTR, CNR1, CP, CUL4A, CXCR4, DUSP5, EPS8, GNG12, GNG13, GRSF1, HBEGF, HMGCS1, KRAS, LRAT, MCHR2, MITF, NTN4,
PDPN, PITPNB, PITX2, PRKAR1A, PROS1, RBM7, RGS5, ROCK1, SCARB2, SNN, SOCS6, SOX6, TACC1, TMEM109, TNF, VPS35, WIPF1, XDH
